Organism: Homo sapiens
Source: Harmonizome dataset GeneRIF Biological Term Annotations
Set type: biological term
Association: gene-biological term associations from literature-supported statements describing functions of genes
Measurement: association by literature curation

Genes (16):
- IER3 (immediate early response 3)
- GNE (glucosamine (UDP-N-acetyl)-2-epimerase/N-acetylmannosamine kinase)
- VCP (valosin containing protein)
- TCN2 (transcobalamin 2)
- ASPSCR1 (ASPSCR1 tether for SLC2A4, UBX domain containing)
- GGPS1 (geranylgeranyl diphosphate synthase 1)
- SEPTIN7 (septin 7)
- REG3A (regenerating family member 3 alpha)
- ALAD (aminolevulinate dehydratase)
- LMAN1 (lectin, mannose binding 1)
- ADIPOQ (adiponectin, C1Q and collagen domain containing)
- RUVBL1 (RuvB like AAA ATPase 1)
- RUVBL2 (RuvB like AAA ATPase 2)
- NLRP3 (NLR family pyrin domain containing 3)
- NME1 (NME/NM23 nucleoside diphosphate kinase 1)
- UGDH (UDP-glucose 6-dehydrogenase)

Set: hexameric
